Kidney cancer
Homo sapiens, Enrichr library Rare Diseases GeneRIF ARCHS4 Predictions

Set type: genes associated with a disease
Resource: https://www.ncbi.nlm.nih.gov/gene/about-generif

Genes (200):
PNPLA6, PACSIN2, PHRF1, SEPTIN9, BCL3, SPSB1, CERS2, BCL9L, TMEM63B, TBC1D9B, ARFGAP1, TNIP1, CLCN7, FBRS, GBF1, TPM4, FLNA, NCOR2, MGAT1, NOMO1, HNRNPL, CAPNS1, TAOK2, GPR107, ZC3H7B,
ANAPC2, PLXNB2, NOP9, FAM120A, CHPF2, ANXA11, NIBAN2, SEC16A, AP3D1, SBNO2, ARHGEF11, PRKCSH, KDM5C, CLUH, CYFIP1, LRRC59, CANT1, NUMA1, INTS1, LMNA, GATAD2A, WDR1, NACC1, PIEZO1, ATXN7L3,
SUPT6H, RAB1B, SNX33, SLC16A3, TRIP10, CTNNA1, SRC, SBF1, PCNX3, BLTP2, TGOLN2, SEC61A1, MGAT4B, PPARD, LRP5, GANAB, PTPA, ANKRD52, RAB5C, NFE2L1, LRP10, DLST, U2AF2, MMP14, APH1A,
BAG6, MYH9, RRBP1, TJP2, APLP2, MYO1C, RAB35, CCAR2, AKT1, CARM1, ZNF865, AKT1S1, MINK1, STRN4, NAGLU, MAFK, SZRD1, PLEKHM2, TPCN1, NDST1, TM9SF4, CHMP4B, PPP6R1, CLPTM1, CENPB,
RUSF1, ERGIC1, KHSRP, MAPKAPK2, CNOT12, LAMB2, REXO1, ECE1, GRN, BCAR1, INF2, CEP170B, SMG5, RAD23B, FLII, PTPN23, DNM2, MOGS, CALR, CIC, GRINA, SLC12A4, SLC39A7, PLCB3, UPF1,
GAK, MLEC, FURIN, TMBIM1, FLNB, TMEM127, LASP1, PRRC2A, UBE2Z, ACTN1, GNB2, PTBP1, TRIM25, SDF4, WDR81, SRRM2, TPD52L2, FOSL2, HNRNPUL1, ERF, ZSWIM8, CTNND1, MYO9B, GNB1, SLC38A10,
ISY1-RAB43, B4GALT5, ACIN1, TFE3, ARHGEF2, MVP, NECTIN2, TRAF7, ADAM15, OGFR, ITPR3, SLC4A2, LAMP1, MYO1E, CMTR1, TMEM259, GAA, ABCC1, TTYH3, CD151, ATXN2L, KIAA2013, MYOF, CDC42BPB, CAPN1,
ACTN4, KHNYN, GCN1, SNX9, SURF4, IGF2R, RAPGEF1, ZDHHC5, INPPL1, PLXND1, IL13RA1, SCAF1, PVR, IRAK1, MAN1B1, DVL3, NUCB1, TLN1, P4HB, ABCD1, SYMPK, EIF4G1, SQSTM1, HDLBP, ABL1
